jak stat signaling pathway
Homo sapiens, Harmonizome dataset KEGG Pathways

The Jak-Stat pathway is a main intracellular cascade initiated primarily in response to cytokine and also other ligand signaling. Four Janus kinases (Jak) and seven signal transducers and activators of transcription (Stat) families of proteins mediate the action of almost 40 cytokine receptors, including the receptor for leptin. Combinations between four Jak(s) and seven Stat(s) shape the outcome of ligand triggered signaling through the various receptors. (Pathway Ontology, PW_0000209)

Set type: pathway
Association: protein-pathway associations from curated pathways
Measurement: association by literature curation

Genes (148):
CNTF, IL2RG, TSLP, IFNB1, SPRED2, IFNA4, MPL, EP300, CISH, PIAS3, IL22, SPRY1, SOCS1, IL2, IFNAR2, MYC, IFNA13, IFNAR1, CREBBP, IFNA10, STAT1, IL10RB, PIK3R2, STAT4, IFNA2,
IL13RA1, SOS1, IFNGR1, IL4, IL5, PIAS4, IL22RA1, SPRY2, CSF2RB, IL12B, IL26, PIK3CG, LEPR, CBLC, PRLR, PIAS1, CSF3, CCND2, IL22RA2, CRLF2, PIK3CD, IL12RB1, SOCS2, IL10RA, GH1,
IFNA21, STAM, IL3RA, LIF, AKT2, SOS2, PIK3R5, STAT2, IL23A, IL10, CCND1, JAK1, IL3, GRB2, IL11, IFNA17, IFNGR2, IL6R, SPRY4, IFNA8, STAT3, IL9R, JAK2, SPRED1, IL20RA,
IL13, IFNA7, IL2RB, PTPN11, IFNG, IL20, IL15, IL23R, CBLB, PRL, IL21, OSM, IL4R, IFNA16, STAT6, CNTFR, AKT3, CSF2RA, IRF9, EPO, BCL2L1, PIM1, IFNA5, PIK3R1, SOCS3,
TYK2, AKT1, IFNW1, JAK3, IL15RA, CSF2, PIK3CA, CBL, GH2, EPOR, CCND3, STAT5B, IL6, IFNA1, IL7R, IL5RA, IL12A, IFNK, LIFR, PIK3R3, SOCS4, IFNA6, CTF1, CLCF1, PTPN6,
IL24, SOCS7, OSMR, IL9, STAM2, CSF3R, IL13RA2, PIAS2, IL7, PIK3CB, STAT5A, IL19, IL11RA, SOCS5, IL12RB2, IFNA14, IL2RA, IL6ST, LEP, SPRY3, GHR, IL21R, TPO
